Gene set: IFNLR1-> STAT/NFKB Signaling
Species: Homo sapiens
Database: Enrichr library Elsevier Pathway Collection
Set type: genes taking part in a curated pathway
Resource: http://www.transgene.ru/disease-pathways/

Genes (17):
IKBKB, IFNL2, IFNL1, IL10, JAK1, NFKBIA, TYK2, STAT3, MAP3K7, STAT5A, IFNLR1, TRAF6, STAT1, IL10RA, IFNL3, IKBKG, IL10RB
